# phosphate ion transport (GO:0006817)

Organism: Homo sapiens
Source: miEAA, GO Annotations indirect mature

microRNAs (28):
hsa-miR-1251-3p, hsa-miR-150-5p, hsa-miR-155-5p, hsa-miR-205-5p, hsa-miR-2116-3p, hsa-miR-26b-5p, hsa-miR-32-5p, hsa-miR-320b, hsa-miR-335-5p, hsa-miR-3606-3p, hsa-miR-365a-3p, hsa-miR-365b-3p, hsa-miR-375-3p, hsa-miR-382-5p, hsa-miR-455-3p, hsa-miR-4713-5p, hsa-miR-493-3p, hsa-miR-513a-3p, hsa-miR-513c-3p, hsa-miR-5189-3p, hsa-miR-532-3p, hsa-miR-6796-3p, hsa-miR-6814-5p, hsa-miR-6818-3p, hsa-miR-7-5p,
hsa-miR-92a-3p, hsa-miR-92b-3p, hsa-miR-939-5p
